renal tubular acidosis
Caenorhabditis elegans, Alliance of Genome Resources disease annotations

A renal tubular transport disease characterized by the accumulation of metabolically produced acids with elevated plasma chloride, hyperchloremic metabolic acidosis.

Identifier: DOID:14219
Parent terms: is a renal tubular transport disease; is a Acidoses
Child terms with annotated genes: proximal renal tubular acidosis (1); autosomal recessive osteopetrosis 3 (3); Distal Renal Tubular Acidosis (3)
Evidence codes: IEA electronic annotation

Associated genes (24):
- abts-1 (Anion exchange protein): implicated via orthology, IEA based on SLC4A4 (Hsa); IEA based on BOR1 (Sce), Slc4a4 (Mmu)
- abts-2 (Bicarbonate transporter-like transmembrane domain-containing protein): implicated via orthology, IEA based on BOR1 (Sce)
- abts-3 (Bicarbonate transporter-like transmembrane domain-containing protein): implicated via orthology, IEA based on BOR1 (Sce)
- abts-4 (Anion exchange protein): marker via orthology, IEA based on Slc4a1 (Rno) | implicated via orthology, IEA based on SLC4A1 (Hsa), Slc4a1 (Mmu)
- amt-1 (Putative ammonium transporter 1): implicated via orthology, IEA based on MEP2 (Sce)
- amt-2 (Putative ammonium transporter 2): implicated via orthology, IEA based on MEP2 (Sce)
- amt-3 (Putative ammonium transporter 3): implicated via orthology, IEA based on MEP2 (Sce)
- amt-4 (Ammonium transporter): implicated via orthology, IEA based on MEP2 (Sce)
- cpr-1 (Gut-specific cysteine proteinase): marker via orthology, IEA based on Ctsb (Rno)
- cpr-2 (Peptidase C1A papain C-terminal domain-containing protein): marker via orthology, IEA based on Ctsb (Rno)
- cpr-3 (Cathepsin B-like cysteine proteinase 3): marker via orthology, IEA based on Ctsb (Rno)
- cpr-4 (Cathepsin B-like cysteine proteinase 4): marker via orthology, IEA based on Ctsb (Rno)
- cpr-5 (Cathepsin B-like cysteine proteinase 5): marker via orthology, IEA based on Ctsb (Rno)
- cpr-6 (Cathepsin B-like cysteine proteinase 6): marker via orthology, IEA based on Ctsb (Rno)
- cpr-8 (Peptidase C1A papain C-terminal domain-containing protein): marker via orthology, IEA based on Ctsb (Rno)
- cpr-9 (Peptidase C1A papain C-terminal domain-containing protein): marker via orthology, IEA based on Ctsb (Rno)
- F32H5.1 (Peptidase C1A papain C-terminal domain-containing protein): marker via orthology, IEA based on Ctsb (Rno)
- spe-5 (V-type proton ATPase subunit B 2): implicated via orthology, IEA based on VMA2 (Sce); IEA based on ATP6V1B1 (Hsa)
- unc-32 (V-type proton ATPase 116 kDa subunit a 1): implicated via orthology, IEA based on Atp6v0a4 (Mmu), VPH1 (Sce); IEA based on ATP6V0A4 (Hsa)
- vha-12 (V-type proton ATPase subunit B 1): implicated via orthology, IEA based on ATP6V1B1 (Hsa); IEA based on VMA2 (Sce)
- vha-5 (V-type proton ATPase 116 kDa subunit a 2): implicated via orthology, IEA based on ATP6V0A4 (Hsa); IEA based on Atp6v0a4 (Mmu), VPH1 (Sce)
- vha-6 (V-type proton ATPase 116 kDa subunit a 3): implicated via orthology, IEA based on Atp6v0a4 (Mmu), VPH1 (Sce); IEA based on ATP6V0A4 (Hsa)
- vha-7 (V-type proton ATPase 116 kDa subunit a 4): implicated via orthology, IEA based on Atp6v0a4 (Mmu), VPH1 (Sce)
- W07B8.4 (Peptidase C1A papain C-terminal domain-containing protein): marker via orthology, IEA based on Ctsb (Rno)

Further genes annotated to more specific terms (3):
- cah-3 (Putative carbonic anhydrase 3)
- cah-5 (Putative carbonic anhydrase 5)
- cah-6 (Carbonic anhydrase)
